InterPro Predicted Protein Domain Annotations
Organism: Homo sapiens
Source: Harmonizome
Protein domains predicted for gene products based on sequence similarity to known domain signatures

BPS (Between PH and SH2) domain: GRB10, GRB14, GRB7
2-thiocytidine tRNA biosynthesis protein, TtcA: CTU1
Centromere protein Cenp-F, N-terminal: CENPF
Cytochrome c oxidase subunit I: MT-CO1
Argininosuccinate synthase, conserved site: ASS1
Actin-related protein 2/3 complex subunit 4: ARPC4
Mad3/BUB1 homology region 1: BUB1, BUB1B
Eukaryotic translation initiation factor 3 subunit A: EIF3A
THRAP3/BCLAF1 family: BCLAF1, BCLAF3, THRAP3
Neurofilament light polypeptide: NEFL
Uncharacterised conserved protein UCP037948, zinc finger MYND-type: ZMYND10
Target of Myb protein 1: TOM1, TOM1L1, TOM1L2
Peroxisomal testis-specific protein 1: PXT1
cAMP-dependent transcription factor ATF-4: ATF4
Mediator complex, subunit Med11: MED11
Ribosomal protein S3Ae: RPS3A
Tissue inhibitor of metalloprotease 3: TIMP3
HAUS augmin-like complex subunit 6, N-terminal: HAUS6
Golgi phosphoprotein 3: GOLPH3, GOLPH3L
FAR-17a/AIG1-like protein: ADTRP, AIG1
Cytochrome b5, heme-binding site: CYB5A, CYB5B, CYB5R4, FA2H, SUOX
NADH-quinone oxidoreductase, chain I: NDUFS8
Interleukin-15/Interleukin-21 family: IL15, IL21
Calcineurin-like phosphoesterase: MPPED1, MPPED2
Hyaluronidase: HYAL1, HYAL2, HYAL3, HYAL4, SPAM1
Serine/threonine-protein kinase Rio1: RIOK1
Myeloid differentiation primary response protein MyD88: MYD88
Thiolase, C-terminal: ACAA1, ACAA2, ACAT1, ACAT2, HADHB, SCP2
Interleukin-1 receptor type II: IL1R2, IL1RAPL2
Histone acetyltransferases subunit 3: TADA3
